# mus

Organism: Homo sapiens
Source: Harmonizome dataset GeneRIF Biological Term Annotations
Set type: biological term
Association: gene-biological term associations from literature-supported statements describing functions of genes
Measurement: association by literature curation

Genes (10):
- TSC2 (TSC complex subunit 2)
- TSC1 (TSC complex subunit 1)
- IFT20 (intraflagellar transport 20)
- ADORA2A (adenosine A2a receptor)
- SLC15A1 (solute carrier family 15 member 1)
- SNRPA (small nuclear ribonucleoprotein polypeptide A)
- APP (amyloid beta precursor protein)
- VDAC1 (voltage dependent anion channel 1)
- BACE1 (beta-secretase 1)
- POLM (DNA polymerase mu)
